dipeptidase activity
Homo sapiens, Harmonizome dataset GO Molecular Function Annotations 2015

Catalysis of the hydrolysis of a dipeptide. (Gene Ontology, GO_0016805)

Link: http://amigo.geneontology.org/amigo/term/GO:0016805
Set type: molecular function

Genes (14):
- CNDP1 (carnosine dipeptidase 1)
- CNDP2 (carnosine dipeptidase 2)
- CPQ (carboxypeptidase Q)
- DPEP1 (dipeptidase 1)
- DPEP2 (dipeptidase 2)
- DPEP3 (dipeptidase 3)
- FOLH1 (folate hydrolase 1)
- FOLH1B (folate hydrolase 1B (pseudogene))
- NAALAD2 (N-acetylated alpha-linked acidic dipeptidase 2)
- NAALADL1 (N-acetylated alpha-linked acidic dipeptidase like 1)
- PEPD (peptidase D)
- SCRN1 (secernin 1)
- SCRN2 (secernin 2)
- SCRN3 (secernin 3)
